Phenotype: Ventricular septal defect
Organism: Homo sapiens
Source: Human Phenotype Ontology gene annotations (part 2 of 2)
A hole between the two bottom chambers (ventricles) of the heart. The defect is centered around the most superior aspect of the ventricular septum.
Identifier: HP:0001629
Synonyms: Hole in heart wall separating two lower heart chambers; Ventricular septal defects; Ventriculoseptal defect; VSD
Parent terms: is a Abnormal ventricular septum morphology
Child terms with annotated genes: Inlet ventricular septal defect (1); Muscular ventricular septal defect (31); Subarterial ventricular septal defect (1); Perimembranous ventricular septal defect (29)

Genes with this phenotype in their diseases, continued:
- PEX19: Zellweger syndrome (ORPHA:912, occasional)
- PUF60: Intellectual disability-cardiac anomalies-short stature-joint laxity syndrome (ORPHA:508498, occasional); 8q24.3 microdeletion syndrome (ORPHA:508488, occasional); 8q24.3 microdeletion syndrome (OMIM:615583, 3/6)
- LBR: Pelger-Huet anomaly (OMIM:169400, 1/11)
- GTF2H5: Trichothiodystrophy (ORPHA:33364, occasional)
- IGBP1: Corpus callosum agenesis-intellectual disability-coloboma-micrognathia syndrome (ORPHA:52055, frequent); corpus callosum, agenesis of, with impaired intellectual development, ocular coloboma, and micrognathia (OMIM:300472, 1/2)
- LARS2: hydrops-lactic acidosis-sideroblastic anemia-multisystemic failure syndrome (OMIM:617021, 1/1)
- WDR26: Intellectual disability-seizures-abnormal gait-facial dysmorphism syndrome (ORPHA:513456, occasional); Skraban-Deardorff syndrome (OMIM:617616, 1/15)
- NCF1: Williams syndrome (ORPHA:904, occasional)
- SMN1: spinal muscular atrophy, type 1 (OMIM:253300)
- ECE1: Hirschsprung disease, cardiac defects, and autonomic dysfunction (OMIM:613870, 1/1)
- PRDM13: pontocerebellar hypoplasia, IIA 17 (OMIM:619909, 1/8)
- CEP57: mosaic variegated aneuploidy syndrome 2 (OMIM:614114, 2/5)
- MLXIPL: Williams-Beuren syndrome (OMIM:194050, occasional)
- SCN2A: Early infantile developmental and epileptic encephalopathy (ORPHA:1934, very rare)
- IFT56: biliary, renal, neurologic, and skeletal syndrome (OMIM:619534, 1/6)
- PEX16: peroxisome biogenesis disorder 8A (Zellweger) (OMIM:614876); Zellweger syndrome (ORPHA:912, occasional)
- KDM6B: neurodevelopmental disorder with coarse facies and mild distal skeletal abnormalities (OMIM:618505, 2/51)
- GRM7: Early infantile developmental and epileptic encephalopathy (ORPHA:1934, very rare)
- RPS19: Diamond-Blackfan anemia (ORPHA:124, occasional); Diamond-Blackfan anemia 1 (OMIM:105650, 2/55)
- RNF113A: Trichothiodystrophy (ORPHA:33364, occasional)
- RAC1: intellectual developmental disorder, autosomal dominant 48 (OMIM:617751, 1/5); Microcephaly-corpus callosum and cerebellar vermis hypoplasia-facial dysmorphism-intellectual disability syndrome (ORPHA:500159, occasional)
- NKAP: intellectual developmental disorder, X-linked, syndromic, Hackmann-Di Donato type (OMIM:301039, 1/10)
- IARS2: Leigh syndrome (ORPHA:506, very rare)
- IGF1R: growth delay due to insulin-like growth factor I resistance (OMIM:270450)
- FKBP6: Williams syndrome (ORPHA:904, occasional)
- LRP2: Donnai-Barrow syndrome (ORPHA:2143, occasional); Donnai-Barrow syndrome (OMIM:222448, 2/17)
- RPL27: Diamond-Blackfan anemia (ORPHA:124, occasional)
- RPL35: Diamond-Blackfan anemia (ORPHA:124, occasional)
- UFD1: 22q11.2 deletion syndrome (ORPHA:567, very frequent)
- DLG5: Yuksel-Vogel-Bauer syndrome (OMIM:620703, 1/2)
- CREBBP: Rubinstein-Taybi syndrome due to 16p13.3 microdeletion (ORPHA:353281, occasional); Rubinstein-Taybi syndrome due to CREBBP mutations (OMIM:180849, 1/5); Rubinstein-Taybi syndrome due to CREBBP mutations (ORPHA:353277, occasional)
- ARID2: Coffin-Siris syndrome (ORPHA:1465, occasional)
- NKX2-1: brain-lung-thyroid syndrome (OMIM:610978); Brain-lung-thyroid syndrome (ORPHA:209905, occasional)
- MPLKIP: Trichothiodystrophy (ORPHA:33364, occasional); trichothiodystrophy 4, nonphotosensitive (OMIM:234050, occasional)
- PEX6: Zellweger syndrome (ORPHA:912, occasional)
- ARID1B: Coffin-Siris syndrome 1 (OMIM:135900); Coffin-Siris syndrome (ORPHA:1465, occasional)
- WBP4: NEURODEVELOPMENTAL DISORDER WITH HYPOTONIA, FEEDING DIFFICULTIES, FACIAL DYSMORPHISM, AND BRAIN ABNORMALITIES (OMIM:620852, 1/8)
- CDK13: congenital heart defects, dysmorphic facial features, and intellectual developmental disorder (OMIM:617360, 3/7)
- PGM1: PGM1-congenital disorder of glycosylation (OMIM:614921, 2/11)
- PIGQ: Early infantile developmental and epileptic encephalopathy (ORPHA:1934, very rare)
- TCIRG1: Dysosteosclerosis (ORPHA:1782, very frequent)
- CWC27: metaphyseal chondrodysplasia-retinitis pigmentosa syndrome (OMIM:250410, 1/10); Brachydactyly-short stature-retinitis pigmentosa syndrome (ORPHA:166035, occasional)
- DYNC2I1: short-rib thoracic dysplasia 8 with or without polydactyly (OMIM:615503)
- CHD7: CHARGE syndrome (OMIM:214800, 3/3)
- MAP3K7: cardiospondylocarpofacial syndrome (OMIM:157800, 1/6)
- NFIX: Marshall-Smith syndrome (OMIM:602535, 2/9); 19p13.3 microduplication syndrome (ORPHA:447980, occasional)
- UBR1: Johanson-Blizzard syndrome (OMIM:243800)
- FIBP: tall stature-intellectual disability-renal anomalies syndrome (OMIM:617107, 1/1); Tall stature-intellectual disability-renal anomalies syndrome (ORPHA:500095, frequent)
- CRKL: Distal 22q11.2 microdeletion syndrome (ORPHA:261330, occasional)
- RPL8: Diamond-Blackfan anemia (ORPHA:124, occasional)
- UBE3B: oculocerebrofacial syndrome, Kaufman type (OMIM:244450)
- PALB2: Fanconi anemia complementation group N (OMIM:610832, 1/7)
- TCTN3: Joubert syndrome 18 (OMIM:614815, 1/8)
- DST: hereditary sensory and autonomic neuropathy type 6 (OMIM:614653, 1/3)
- RFC4: Morimoto-Ryu-Malicdan neuromuscular syndrome (OMIM:621010, 1/1)
- NOTCH3: autosomal recessive cerebral arteriopathy with subcortical infarcts and leukoencephalopathy 1 (OMIM:621295, 2/2); lateral meningocele syndrome (OMIM:130720, 2/6); Lateral meningocele syndrome (ORPHA:2789, occasional)
- GATA4: atrial septal defect 2 (OMIM:607941, 3/24); ventricular septal defect 1 (OMIM:614429, 9/12)
- SEL1L: neurodevelopmental disorder with hypotonia, poor growth, dysmorphic facies, and agammaglobulinemia (OMIM:621068, 1/4)
- MTFMT (mitochondrial methionyl-tRNA formyltransferase): combined oxidative phosphorylation defect type 15 (OMIM:614947, occasional)
- EHMT1: Kleefstra syndrome 1 (OMIM:610253, 10/109)
- GDF3: Isolated Klippel-Feil syndrome (ORPHA:2345, occasional)
- GNAO1: Early infantile developmental and epileptic encephalopathy (ORPHA:1934, very rare)
- KAT5: neurodevelopmental disorder with dysmorphic facies, sleep disturbance, and brain abnormalities (OMIM:619103, 1/3)
- MAPK1: Distal 22q11.2 microdeletion syndrome (ORPHA:261330, occasional)
- LGI1: Early infantile developmental and epileptic encephalopathy (ORPHA:1934, very rare)
- MED23: intellectual developmental disorder, autosomal recessive 18, with or without epilepsy (OMIM:614249, 1/2)
- ALG9: ALG9-CDG (ORPHA:79328, occasional)
- LZTR1 (leucine zipper like post translational regulator 1): Noonan syndrome 10 (OMIM:616564, 1/7); Noonan syndrome 2 (OMIM:605275, 6/27)
- TMEM270 (transmembrane protein 270): Williams syndrome (ORPHA:904, occasional)
- RERE: RERE-related neurodevelopmental syndrome (ORPHA:494344, occasional); neurodevelopmental disorder with or without anomalies of the brain, eye, or heart (OMIM:616975, 4/10)
- TALDO1: transaldolase deficiency (OMIM:606003)
- DGCR6: velocardiofacial syndrome (OMIM:192430)
- ALKBH8: intellectual developmental disorder, autosomal recessive 71 (OMIM:618504, 1/7)
- SMG8 (SMG8 nonsense mediated mRNA decay factor): Alzahrani-Kuwahara syndrome (OMIM:619268, 3/9)
- MYRF: cardiac-urogenital syndrome (OMIM:618280, 1/2)
- RPL10: X-linked intellectual disability-cerebellar hypoplasia-spondylo-epiphyseal dysplasia syndrome (ORPHA:459070, occasional); intellectual developmental disorder, X-linked, syndromic 35 (OMIM:300998, 1/3)
- PAN2: developmental delay with variable cardiac and renal congenital anomalies and dysmorphic facies (OMIM:621384, 1/1)
- NIPA1: 15q11.2 microdeletion syndrome (ORPHA:261183, very rare)
- STAG2: Holoprosencephaly 13, X-linked (OMIM:301043, 3/12)
- TXNL4A: choanal atresia-hearing loss-cardiac defects-craniofacial dysmorphism syndrome (OMIM:608572)
- MAU2: Cornelia de Lange syndrome (ORPHA:199, occasional)
- SOX11: Coffin-Siris syndrome (ORPHA:1465, occasional)
- DVL3: autosomal dominant Robinow syndrome 3 (OMIM:616894, 2/4)
- B3GALT6: spondyloepimetaphyseal dysplasia with joint laxity, type 1, with or without fractures (OMIM:271640)
- GLI1 (GLI family zinc finger 1): Ellis-Van Creveld syndrome (ORPHA:289, frequent)
- UBR5: neurodevelopmental disorder with speech delay and behavioral abnormalities (OMIM:621372, 1/26)
- THOC6 (THO complex subunit 6): THOC6-related developmental delay-microcephaly-facial dysmorphism syndrome (OMIM:613680, 2/4)
- MGP: Keutel syndrome (OMIM:245150); Keutel syndrome (ORPHA:85202, frequent)
- MASP1: 3MC syndrome 1 (OMIM:257920)
- SMG9: NEURODEVELOPMENTAL DISORDER WITH INTENTION TREMOR, PYRAMIDAL SIGNS, DYSPRAXIA, AND OCULAR ANOMALIES (OMIM:619995, 1/5); heart and brain malformation syndrome (OMIM:616920, 3/3)
- FBN2: congenital contractural arachnodactyly (OMIM:121050)
- ATN1: congenital hypotonia, epilepsy, developmental delay, and digital anomalies (OMIM:618494, 1/8)
- NOTCH2: acroosteolysis dominant type (OMIM:102500, 1/9); Hajdu-Cheney syndrome (ORPHA:955, occasional)
- WASHC5: 3C syndrome (ORPHA:7, frequent); Ritscher-Schinzel syndrome 1 (OMIM:220210)
- WHCR: Wolf-Hirschhorn syndrome (OMIM:194190)
- SMC1A: developmental and epileptic encephalopathy, 85, with or without midline brain defects (OMIM:301044, 1/10); Cornelia de Lange syndrome (ORPHA:199, occasional)
- SON: ZTTK syndrome (OMIM:617140, 2/8)
- JAM3: porencephaly-microcephaly-bilateral congenital cataract syndrome (OMIM:613730, 1/6)
- ROR2 (ROR family WNT receptor 2): Autosomal recessive Robinow syndrome (ORPHA:1507, occasional); brachydactyly type B1 (OMIM:113000)
- TBC1D24: DOORS syndrome (OMIM:220500, 3/30)
- EVC: Ellis-Van Creveld syndrome (ORPHA:289, frequent)
- HEATR3: Diamond-Blackfan anemia (ORPHA:124, occasional)
- WSB2: Luo-Agrawal neurodevelopmental syndrome (OMIM:621552, 1/5)
- PTPN11: Noonan syndrome 1 (OMIM:163950, 5/107)
- MAP2K1: cardiofaciocutaneous syndrome 3 (OMIM:615279); Noonan syndrome 1 (OMIM:163950, 5/107)
- MT-CYB: Histiocytoid cardiomyopathy (ORPHA:137675, very rare)
- ASXL1: Bohring-Opitz syndrome (OMIM:605039)
- GP1BB: 22q11.2 deletion syndrome (ORPHA:567, very frequent)
- TAOK1: developmental delay with or without intellectual impairment or behavioral abnormalities (OMIM:619575, 3/20)
- PLD1: cardiac valvular defect, developmental (OMIM:212093, 2/6)
- CTU2: microcephaly, facial dysmorphism, renal agenesis, and ambiguous genitalia syndrome (OMIM:618142, 1/3)
- CDK8: intellectual developmental disorder with hypotonia and behavioral abnormalities (OMIM:618748, 3/12)
- KAT6A: KAT6-related intellectual disability-craniofacial anomalies-cardiac defects syndrome (ORPHA:457193, frequent); autosomal dominant intellectual disability-craniofacial anomalies-cardiac defects syndrome (OMIM:616268, 1/3)
- YY1AP1: Grange syndrome (ORPHA:79094, occasional)
- AARS1: Trichothiodystrophy (ORPHA:33364, occasional)
- MACF1: lissencephaly 9 with complex brainstem malformation (OMIM:618325, 1/9)
- DNMT3A: Tatton-Brown-Rahman overgrowth syndrome (OMIM:615879, 1/1)
- RBM8A: thrombocytopenia-absent radius syndrome (OMIM:274000, 5/61)
- DGCR8: velocardiofacial syndrome (OMIM:192430)
- PEX5: Zellweger syndrome (ORPHA:912, occasional)
- RTL1: Kagami-Ogata syndrome due to maternal 14q32.2 hypermethylation (ORPHA:254534, occasional); Kagami-Ogata syndrome due to paternal uniparental disomy of chromosome 14 (ORPHA:96334, occasional)
- IPO8: VISS syndrome (OMIM:619472, 9/28)
- RAB34: orofaciodigital syndrome 20 (OMIM:620718, 1/4)
- SATB1: KOHLSCHUTTER-TONZ SYNDROME-LIKE (OMIM:619229, 2/25)
- TMEM53: craniotubular dysplasia, Ikegawa type (OMIM:619727, 1/5)
- SPTBN1: developmental delay, impaired speech, and behavioral abnormalities (OMIM:619475, 1/29)
- PIGL: CHIME syndrome (OMIM:280000, 2/8); CHIME syndrome (ORPHA:3474, occasional)
- MEIS2: Cleft palate-congenital heart defect-intellectual disability syndrome due to 15q14 microdeletion (ORPHA:261190, occasional); cardiac malformation, cleft lip/palate, microcephaly, and digital anomalies (OMIM:600987)
- AMER1: osteopathia striata with cranial sclerosis (OMIM:300373)
- SF3B2 (splicing factor 3b subunit 2): craniofacial microsomia 1 (OMIM:164210, 1/8)
- RREB1: 22q11.2 deletion syndrome (ORPHA:567, very frequent)
- GTF2I: Williams syndrome (ORPHA:904, occasional)
- RPS17: Diamond-Blackfan anemia (ORPHA:124, occasional)
- NAA10 (N-alpha-acetyltransferase 10, NatA catalytic subunit): Ogden syndrome (OMIM:300855); Ogden syndrome (ORPHA:276432, occasional)
- SMAD2: congenital heart defects, multiple types, 8, with or without heterotaxy (OMIM:619657, 3/5)
- CACNA1E: Early infantile developmental and epileptic encephalopathy (ORPHA:1934, very rare)
- KLHL41: nemaline myopathy 9 (OMIM:615731, 1/5)
- DHCR7: Smith-Lemli-Opitz syndrome (ORPHA:818, frequent); Smith-Lemli-Opitz syndrome (OMIM:270400)
- MED13L: Developmental delay-facial dysmorphism syndrome due to MED13L deficiency (ORPHA:369891, occasional)
- RPL15: Diamond-Blackfan anemia (ORPHA:124, occasional); Diamond-Blackfan anemia 12 (OMIM:615550, 1/1)
- VPS37D: Williams syndrome (ORPHA:904, occasional)
- MEOX1: Klippel-Feil syndrome 2, autosomal recessive (OMIM:214300); Isolated Klippel-Feil syndrome (ORPHA:2345, occasional)
- WDR37: neurooculocardiogenitourinary syndrome (OMIM:618652, 3/5)
- GNB2: neurodevelopmental disorder with hypotonia and dysmorphic facies (OMIM:619503, 2/12)
- KDM5A: El Hayek-Chahrour neurodevelopmental disorder (OMIM:620820, 1/9)
- RSPO2: tetraamelia syndrome 2 (OMIM:618021)
- BRF1: cerebellar-facial-dental syndrome (OMIM:616202, 1/6); Cerebellar-facial-dental syndrome (ORPHA:444072, occasional)
- RPL35A (ribosomal protein L35a): Diamond-Blackfan anemia (ORPHA:124, occasional); Diamond-Blackfan anemia 5 (OMIM:612528)
- EIF4H: Williams syndrome (ORPHA:904, occasional)
- KDM2B: neurodevelopmental disorder with congenital cardiac defects and variable renal and ocular abnormalities (OMIM:621474, 3/13)
- FOXF1: alveolar capillary dysplasia with misalignment of pulmonary veins (OMIM:265380, 5/37); Congenital alveolar capillary dysplasia (ORPHA:210122, occasional)
- ECHS1: mitochondrial short-chain Enoyl-Coa hydratase 1 deficiency (OMIM:616277, 1/2)
- XYLT1 (xylosyltransferase 1): Desbuquois syndrome (ORPHA:1425, frequent)
- SCAF4: Fliedner-Zweier syndrome (OMIM:620511, 3/4)
- FTO: lethal polymalformative syndrome, Boissel type (OMIM:612938, 6/8)
- FADD: FADD-related immunodeficiency (OMIM:613759, 1/4); FADD-related immunodeficiency (ORPHA:306550, occasional)
- FLNA: Melnick-Needles syndrome (OMIM:309350, 1/1)
- DVL1: autosomal dominant Robinow syndrome 2 (OMIM:616331, 1/9)
- HYLS1: hydrolethalus syndrome 1 (OMIM:236680)
- PEX26: Zellweger syndrome (ORPHA:912, occasional)
- INSR: Rabson-Mendenhall syndrome (ORPHA:769, occasional)
- MMP14: Multicentric osteolysis-nodulosis-arthropathy spectrum (ORPHA:371428, occasional)
- AXIN1: craniometadiaphyseal osteosclerosis with hip dysplasia (OMIM:620558, 2/7)
- CACNA1C: Timothy syndrome (OMIM:601005, 3/17)
- HYMAI: Paternal uniparental disomy of chromosome 6 syndrome (ORPHA:96191, very frequent)
- TUBG1: 15q11.2 microdeletion syndrome (ORPHA:261183, very rare)
- RHOBTB2: Early infantile developmental and epileptic encephalopathy (ORPHA:1934, very rare)
- DGCR2: velocardiofacial syndrome (OMIM:192430)
- ODAD1 (outer dynein arm docking complex subunit 1): primary ciliary dyskinesia 20 (OMIM:615067, 2/16)
- PPP2R3C: XY type gonadal dysgenesis-associated anomalies syndrome (ORPHA:1770, very frequent)
- RFX7: intellectual developmental disorder, autosomal dominant 71, with behavioral abnormalities (OMIM:620330, 1/14)
- DPYSL5: 3C syndrome (ORPHA:7, frequent)
- TBL2 (transducin beta like 2): Williams syndrome (ORPHA:904, occasional)
- VPS13B: Cohen syndrome (ORPHA:193, occasional)
- GTF2IRD1: Williams syndrome (ORPHA:904, occasional)
- PIK3CA: megalencephaly-capillary malformation-polymicrogyria syndrome (OMIM:602501)
- SLC6A1: Proximal 3p25.3 microdeletion syndrome (ORPHA:435638, occasional)
- SMARCE1: Coffin-Siris syndrome (ORPHA:1465, occasional)
- CTBP1: Wolf-Hirschhorn syndrome (OMIM:194190)
- LIMK1: Williams syndrome (ORPHA:904, occasional)
- CASK: Early infantile developmental and epileptic encephalopathy (ORPHA:1934, very rare)
- SLC25A22: Early infantile developmental and epileptic encephalopathy (ORPHA:1934, very rare)
- WNT4: SERKAL syndrome (OMIM:611812, 1/3); SERKAL syndrome (ORPHA:139466, frequent)
- ABL1: congenital heart defects and skeletal malformations syndrome (OMIM:617602, 3/6)
- PEX3: Zellweger syndrome (ORPHA:912, occasional)
- MGAT2: MGAT2-congenital disorder of glycosylation (OMIM:212066, 2/3); MGAT2-CDG (ORPHA:79329, occasional)
- SMC3 (structural maintenance of chromosomes 3): Cornelia de Lange syndrome 3 (OMIM:610759, 2/16); Cornelia de Lange syndrome (ORPHA:199, occasional)
- KANSL1: Koolen-de Vries syndrome (OMIM:610443, 1/11)
- ARX: Early infantile developmental and epileptic encephalopathy (ORPHA:1934, very rare); X-linked lissencephaly with abnormal genitalia (ORPHA:452, occasional)
- TRAF7: cardiac, facial, and digital anomalies with developmental delay (OMIM:618164, 6/42)
- RPS7: Diamond-Blackfan anemia (ORPHA:124, occasional)
- FGFR1: encephalocraniocutaneous lipomatosis (OMIM:613001)
- RPL31: Diamond-Blackfan anemia (ORPHA:124, occasional)
- EOGT: Adams-Oliver syndrome 4 (OMIM:615297, 1/5)
- GATA1: Diamond-Blackfan anemia (ORPHA:124, occasional)
- MMP2: Multicentric osteolysis-nodulosis-arthropathy spectrum (ORPHA:371428, occasional)
- TASP1: Suleiman-El-Hattab syndrome (OMIM:618950, 3/4)
- GRIN1: Early infantile developmental and epileptic encephalopathy (ORPHA:1934, very rare)
- VPS33B: arthrogryposis, renal dysfunction, and cholestasis 1 (OMIM:208085, 2/62)
- JMJD1C: 22q11.2 deletion syndrome (ORPHA:567, very frequent)
- MID1: X-linked Opitz G/BBB syndrome (OMIM:300000, 1/7); Opitz GBBB syndrome (ORPHA:2745, occasional)
- TBCK: TBCK-related encephalopathy-severe hypotonia-craniofacial dysmorphism syndrome (ORPHA:488632, occasional)
- LETM1: Wolf-Hirschhorn syndrome (OMIM:194190)
- MIR17HG: Feingold syndrome type 2 (ORPHA:391646, occasional)
- BCR: Distal 22q11.2 microdeletion syndrome (ORPHA:261330, occasional)
- MED16: Guillouet-Gordon syndrome (OMIM:621220, 3/19)
- JAG1: Alagille syndrome due to a JAG1 point mutation (OMIM:118450); Deafness, Congenital Heart Defects, and Posterior Embryotoxon (OMIM:617992, 2/7)
- TMEM94: intellectual developmental disorder with cardiac defects and dysmorphic facies (OMIM:618316, 6/10)
- WT1: Meacham syndrome (ORPHA:3097, occasional); Meacham Winn Culler Syndrome (OMIM:608978, 3/13)
- NXN (nucleoredoxin): Autosomal recessive Robinow syndrome (ORPHA:1507, occasional)
- TGFB3: Rienhoff syndrome (OMIM:615582, 1/43)
- CCND2: Megalencephaly-polymicrogyria-postaxial polydactyly-hydrocephalus syndrome (ORPHA:83473, frequent)
- PEX10: Zellweger syndrome (ORPHA:912, occasional)
- DNAJC30: Williams syndrome (ORPHA:904, occasional)
- CCDC47: trichohepatoneurodevelopmental syndrome (OMIM:618268, 1/4)
- RPS28: Diamond-Blackfan anemia (ORPHA:124, occasional)
- GLI3 (GLI family zinc finger 3): Pallister-Hall syndrome (ORPHA:672, occasional); Pallister-Hall syndrome (OMIM:146510)
- AHDC1: AHDC1-related intellectual disability - obstructive sleep apnea - mild dysmorphism syndrome (OMIM:615829, 2/12)
- CCDC22 (CCC complex scaffolding subunit CCDC22): Ritscher-Schinzel syndrome 2 (OMIM:300963, 3/7); 3C syndrome (ORPHA:7, frequent)
- CHST3: spondyloepiphyseal dysplasia with congenital joint dislocations (OMIM:143095)
- FAAP100: Fanconi anemia complementation group X (OMIM:621258, 1/1)
- DPH1: developmental delay with short stature, dysmorphic facial features, and sparse hair 1 (OMIM:616901, 3/8)
- UBE2A: X-linked intellectual disability, Nascimento type (ORPHA:163956, frequent)
- ALDH1A2: diaphragmatic hernia 4, with cardiovascular defects (OMIM:620025, 1/3)
- RPL26: Diamond-Blackfan anemia (ORPHA:124, occasional)
- TMEM260: structural heart defects and renal anomalies syndrome (OMIM:617478, 4/4)
- PACS1: Schuurs-Hoeijmakers syndrome (ORPHA:329224, occasional)
- ARID1A: Coffin-Siris syndrome (ORPHA:1465, occasional)
- SMARCB1: Coffin-Siris syndrome (ORPHA:1465, occasional)
- TKT: Transketolase deficiency (ORPHA:488618, frequent); transketolase deficiency (OMIM:617044, 4/5)
- COG6: COG6-congenital disorder of glycosylation (OMIM:614576, 1/4)
- SLC19A2: Thiamine-responsive megaloblastic anemia syndrome (ORPHA:49827, occasional); thiamine-responsive megaloblastic anemia syndrome (OMIM:249270)
- CHD4 (chromodomain helicase DNA binding protein 4): Sifrim-Hitz-Weiss syndrome (OMIM:617159, 2/5)
- KDM3B: Diets-Jongmans syndrome (OMIM:618846, 1/16)
- C2CD3: Orofaciodigital syndrome type 14 (ORPHA:434179, frequent); orofaciodigital syndrome type 14 (OMIM:615948)
- TET3: Beck-Fahrner syndrome (OMIM:618798, 1/7)
- RAB23: RAB23-related Carpenter syndrome (OMIM:201000)
- SRSF1: neurodevelopmental disorder with dysmorphic facies and behavioral abnormalities (OMIM:620489, 1/1)
- GTF2E2: Trichothiodystrophy (ORPHA:33364, occasional)
- HNRNPR: neurodevelopmental disorder with dysmorphic facies and skeletal and brain abnormalities (OMIM:620073, 1/4)
- KAT6B: Blepharophimosis-intellectual disability syndrome, SBBYS type (ORPHA:3047, frequent); genitopatellar syndrome (OMIM:606170)
- RNU4-2: neurodevelopmental disorder with hypotonia, brain anomalies, distinctive facies, and absent language (OMIM:620851, 1/11)
- RRAGC: Long-Olsen-Distelmaier syndrome (OMIM:620609, 1/3)
- RAD21: Cornelia de Lange syndrome (ORPHA:199, occasional)
- NR2F2: 46,xx sex reversal 5 (OMIM:618901, 1/3); congenital heart defects, multiple types, 4 (OMIM:615779, 1/10)
- RPL9: Diamond-Blackfan anemia (ORPHA:124, occasional)
- ACADVL: Very long chain acyl-CoA dehydrogenase deficiency (ORPHA:26793, occasional)
- DOT1L: Nil-Deshwar neurodevelopmental syndrome (OMIM:621265, 2/5)

Genes in whose patients this phenotype was looked for and not seen (5):
- MAP2K1 : cardiofaciocutaneous syndrome 1 (OMIM:115150, 0/2)
- KRAS : cardiofaciocutaneous syndrome 1 (OMIM:115150, 0/2)
- IFT140 (intraflagellar transport 140): Cranioectodermal dysplasia 5 (OMIM:621180, 0/1)
- MAP2K2 (mitogen-activated protein kinase kinase 2): cardiofaciocutaneous syndrome 1 (OMIM:115150, 0/2)
- BRAF : cardiofaciocutaneous syndrome 1 (OMIM:115150, 0/2)

Further genes annotated to more specific terms (34):
- ALG12 (ALG12 alpha-1,6-mannosyltransferase)
- ALG8 (ALG8 alpha-1,3-glucosyltransferase)
- ATP6V0A2 (ATPase H+ transporting V0 subunit a2)
- BMP2 (bone morphogenetic protein 2)
- CALM3 (calmodulin 3)
- CHD3 (chromodomain helicase DNA binding protein 3)
- CITED2 (Cbp/p300 interacting transactivator with ED-rich tail 2)
- CLXN (calaxin)
- COG7 (component of oligomeric golgi complex 7)
- DMRT2 (doublesex and mab-3 related transcription factor 2)
- DNAJC19 (DnaJ heat shock protein family (Hsp40) member C19)
- DONSON (DNA replication fork stabilization factor DONSON)
- DPH2 (diphthamide biosynthesis 2)
- DPH5 (diphthamide biosynthesis 5)
- DSG1 (desmoglein 1)
- FDXR (ferredoxin reductase)
- FH (fumarate hydratase)
- GET3 (guided entry of tail-anchored proteins factor 3, ATPase)
- GJA5 (gap junction protein alpha 5)
- GJA8 (gap junction protein alpha 8)
- HYAL2 (hyaluronidase 2)
- IDH1 (isocitrate dehydrogenase (NADP(+)) 1)
- KLHL20 (kelch like family member 20)
- MYBPC3 (myosin binding protein C3)
- MYH7 (myosin heavy chain 7)
- NDUFB7 (NADH:ubiquinone oxidoreductase subunit B7)
- NDUFC2 (NADH:ubiquinone oxidoreductase subunit C2)
- NUP188 (nucleoporin 188)
- PPP2CA (protein phosphatase 2 catalytic subunit alpha)
- PSMC1 (proteasome 26S subunit, ATPase 1)
- RPL3L (ribosomal protein L3 like)
- SEC31A (SEC31 homolog A, COPII component)
- SVBP (small vasohibin binding protein)
- WBP11 (WW domain binding protein 11)
